TG(16:1(9Z)/22:5(7Z,10Z,13Z,16Z,19Z)/20:5(5Z,8Z,11Z,14Z,17Z))
Homo sapiens, Harmonizome dataset HMDB Metabolites of Enzymes

Link: http://www.hmdb.ca/metabolites/HMDB49025
Set type: metabolite
Association: protein-metabolite associations by manual literature curation
Measurement: association by literature curation

Genes (34):
CEL, MOGAT1, CD36, LIPE, MTTP, CES1, LIPF, CETP, APOA4, CPT1B, APOE, MOGAT2, APOB, MGLL, LIPG, CPT2, LIPC, PNPLA3, DGAT1, MOGAT3, PNLIPRP2, CPT1A, PNPLA4, APOC3, LIPA,
LPL, DGAT2, APOA5, PNLIP, P4HB, SLC27A1, APOA1, PNLIPRP1, PLB1
